Organism: Mus musculus
Source: Gene Ontology annotations
Aspect: molecular function
Evidence codes: IEA electronic annotation

Genes annotated directly (1):
- Trmt5 (TRM5 tRNA methyltransferase 5): enables, IEA

GO term: tRNA (guanine(37)-N1)-methyltransferase activity
Catalysis of the reaction: S-adenosyl-L-methionine + guanine(37) in tRNA = N(1)-methylguanine(37) in tRNA + S-adenosyl-L-homocysteine.
Identifier: GO:0052906
Synonyms: tRNA (guanine(37)-N(1))-methyltransferase activity; tRNA (guanosine(37)-N(1))-methyltransferase activity; tRNA (guanosine(37)-N1-)-methyltransferase activity
Parent terms: is a tRNA (guanine) methyltransferase activity
